Organism: Mus musculus
Source: Enrichr library Allen Brain Atlas
Set type: genes expressed above or below the brain average in a brain structure
Resource: http://www.brain-map.org/

Up-regulated or higher (301):
Abcc4, Adcy10, Adgrv1, Agr2, Akap8, Anxa10, Arhgap12, Arhgap30, Arid1b, Arsj, Art5, Avpr1a, Bbs10, Bcl11b, Bms1, Bptf, Btn2a2, C11ORF95, C15ORF27, C17ORF75, C19ORF18, C2ORF43, Cacng8, Carmil1, Ccar1,
CCDC169-SOHLH2, Ccdc28b, Ccdc51, Ccnl1, Ccr2, Ceacam20, Chchd3, Chordc1, Clcf1, Clp1, Cnot3, Cnot6, Crlf1, Crx, Csf2ra, Csrp2, Cxcl5, Cxxc1, Cyp7b1, D5Ertd579e, Dcaf13, Dcps, Ddx41, Dgka, Dip2c,
Dnajc5b, Dpp4, Drd3, Drd5, Dsg4, Dsp, Dusp4, Dusp7, Dvl1, Eapp, Elmo2, Elp1, Epha7, Ern2, F2r, Fabp4, Faf2, Fam114a2, Fars2, Fbxo25, Fcrl1, Fn1, Fyco1, Gabra5, Ganab,
Gjb6, Glis3, Gnaq, Gpc4, Gpd2, Gpha2, Gpr161, Gpr55, Gramd2b, Grem1, Hebp1, Hey1, Hgd, Hjv, Hoxb2, Htr4, Hunk, Igfals, Inhbe, Insig2, Ints12, Ints6, Iqgap2, Islr2, Itga4,
Kcnj11, Kdm4c, Kif13a, Klf13, Klhl9, Klrb1, Kpna4, Kremen1, Kremen2, Krt5, Krt81, Lct, Lefty2, Lingo2, Lmx1a, Lrp6, Lrrtm4, Lyst, Lztr1, Mas1, Mbd3, Mcm6, Med13, Med16, Meox2,
Mfsd1, Mib2, Mmd2, Mnt, Morn2, Mpl, Mrc1, Mrpl1, Ms4a8a, Msl3, Mtmr1, Mtmr3, Mvp, Mycbp, N4bp1, Ndufs4, Net1, Nfkb2, Ninl, Nlrc5, Nop58, Nprl3, Nr3c2, Nsa2, Nsun7,
Nt5e, Nudt13, Nup214, Nup98, Nxt2, Onecut1, Or10p1, Or4c3, Or4n5, Or6n1, OR7C2, Papln, Pax3, Pcgf5, Pcgf6, Pdcd1lg2, Pde4dip, Pde6c, Pef1, Pelp1, Phip, Pias2, Pigh, Pkia, Pla2g1b,
Plcb2, Plcg1, Plcl1, Plekha2, Plod2, Pms1, Pnkp, Polg2, Ppp4r2, Prdm5, Prim1, Prox1, Prps1l1, Pygl, Ralgapa2, Ramp1, Ranbp6, Rap2b, Rapgef5, Rasl10a, Rfwd3, Rfx6, Rhcg, Rin3, Rnase11,
Rnf111, Rnf141, Rpl18a, Rprd1a, Rras2, Rrp15, Rsad2, Safb2, Sec11a, Selenbp1, Serinc4, Serpinf2, Serpini2, Sestd1, Sfswap, Sgsm2, She, Shkbp1, Shprh, Sipa1l2, Sipa1l3, Sla2, Slc15a4, Slc16a5, Slc25a34,
Slc25a42, Slc29a4, Slc39a11, Slc4a7, Slc6a18, Slc6a20b, Slc7a11, Slit3, Slitrk3, Smarca5, Smarcd2, Snapin, Snrnp40, Sox14, Sp1, Spg21, Spink8, Spo11, Spry4, Srd5a1, Srek1, Ssbp1, St18, St6galnac3, Stxbp6,
Tanc1, Tbc1d21, Tbc1d22a, Tbc1d9, Tbx22, Tcf12, Tcf7l2, Tdo2, Tdrd5, Thap11, Thbs1, Tlcd2, Tmem19, Tmem200a, Tmod1, Tmtc4, Tnf, Tollip, Trit1, Trpc6, Tst, Ttc16, Ttc4, Ube2e2, Ubqln2,
Ubqlnl, Ubxn1, Ucp1, Unc5a, Vipr2, Vps13c, Vwf, Wdfy1, Wdr64, Wipf2, Wipi1, Zbtb10, Zbtb17, Zbtb20, Zcchc7, Zfp512b, Zfp689, Zfpm2, Zhx1, Zkscan17, Zmym2, ZNF189, ZNF205, ZNF226, ZNF566,
ZNF799

Down-regulated or lower (300):
Abcd4 Abhd8 Acacb Acads Acadsb Ccr9 Acot8 Adamdec1 Adh7 Adm Adrm1 Agrp Aldh1l2 Allc Alpk2 Angpt1 Ap3s2 Aplf Apoc2 Arhgap1 Arhgap36 Arhgdig Arhgef12 Arhgef19 Arl11
Atg16l2 Atp2b4 Atp6v0a4 B3gnt8 Bace2 Bag2 Bahcc1 Bid Birc2 Brpf3 Btk C10ORF10 C10ORF11 C12ORF42 C14ORF180 C17ORF70 C17ORF80 C1qtnf3 C3ORF52 C4ORF50 Cacng4 Cacng5 Cbr1 Ccdc146 Ccdc54
Ccdc70 Cd1d1 Cd274 Cd302 Cd8b1 Cdc34 Cdca7 Cdx2 Cdyl2 Cenph Cfap263 Cfap68 Cimap1a Clcn6 Cldn6 Cldn9 Clic5 Clptm1l Cnr2 Cntd1 Col24a1 Col5a2 Col9a1 Creb3l3 Crybb1
Cxcl16 Dab2ip Dcbld1 Dhcr7 Dhrs11 Dlk1 Dlx1 Crp Dmrtb1 Dok5 Dph2 Dpp10 Eif4a3 Enox2 Epm2a Etaa1 Etnk2 F2 F9 Fads3 Fam162a Fbp2 Fdft1 Fgd2 Fgf6
Fuca2 Gabra6 Gabrg1 Gins4 Gng11 Gnmt Gpx3 Gria4 Gsc Gsdma Guca1b Gsr Hao1 Haus4 Hexd Hmx3 Hoxa3 Hpcal1 Hyal3 Il17f Il7 Impa2 Inhbc Insig1 Isx
Itga3 Itgb3 Jam2 Jaml Kcne2 Kcnk13 Khk KIAA0895 Kmo Krtcap2 L2hgdh Lck Ldhd Lgals2 Lias Lifr Lig1 Lmx1b Lonp2 Lpar3 Lrit2 Lrrc14 Lsm2 Ly6g5c Ly96
Map3k11 Gckr Marveld3 Mcrs1 Mdc1 Mei1 Mepe Mest Mgarp Mitf Mrgpre Mrps12 Mrps2 MS4A6A Msgn1 Msln Muc13 Myh14 Myh4 Mylpf Myo10 Myo1c Mzf1 Ncapg Ndp
Ndufaf1 Negr1 Nek2 Nfe2 Nfil3 Niban1 Npffr2 Nsun5 Ntsr1 Nuak1 Nxph4 Odf2l OR11L1 Os9 Osbpl1a Osgin1 Padi1 Pafah2 Paics Panx1 Pag1 Pax8 Pcdha6 Pcyt1b Pex5
Pigx PIH1D3 Pir Plbd1 Plk4 Pnma3 Pnpla2 Ppcs Ppip5k2 Ppp1r16a Procr Prss56 Psmd12 Ptch1 Pth2r Ptprt Rab2b Rabl2 Rassf7 Rgs11 Rims2 Rnd3 Rnf115 Rnf168 Ropn1l
Rtl5 Rusc2 S100a5 S100a9 Sack1h Sc5d Scn4a Septin10 Sfrp1 Sfrp2 Sh3bp5l Shh Slc16a4 Slc16a6 Slc33a1 Slc35f3 Slc45a2 Slc5a1 Slc68a1 Snrpd2 Snx6 Snx8 Spata22 Spc24 Sptlc2
Sst Stn1 Stoml2 Syt4 Tas2r146-ps1 TAS2R7 Tbck Tbxas1 Terf1 Tfec Timd4 Timm50 Tipin Tle6 Tm6sf1 Tmem117 Tmem140 Tmem143 Tmem147 Tmem240 Tmem53 Tmlhe Tmprss11d Trpm2 Ttll12
Tut1 Txlna Txn1 Ube2a Ube2f Ubiad1 Ubl4a Uggt2 Upp2 Vars2 Vat1 Vill Vps72 Wee2 Wnt4 Yap1 Zbtb2 Zbtb7c Zcchc4 Zdhhc5 Zfp503 Zfp69 Zfp691 Zfp750 ZNF438

Gene list: dorsal terminal nucleus of the accessory optic tract
